Organism: Homo sapiens
Source: Harmonizome dataset HMDB Metabolites of Enzymes
Set type: metabolite
Association: protein-metabolite associations by manual literature curation
Measurement: association by literature curation

Genes (34):
APOA1 APOA4 APOA5 APOB APOC3 APOE CD36 CEL CES1 CETP CPT1A CPT1B CPT2 DGAT1 DGAT2 LIPA LIPC LIPE LIPF LIPG LPL MGLL MOGAT1 MOGAT2 MOGAT3
MTTP P4HB PLB1 PNLIP PNLIPRP1 PNLIPRP2 PNPLA3 PNPLA4 SLC27A1

Gene set: TG(20:3n6/24:0/22:6(4Z,7Z,10Z,13Z,16Z,19Z))
Link: http://www.hmdb.ca/metabolites/HMDB53735
